abnormal hind foot hair pigmentation
Mus musculus, Mouse Genome Informatics, Mammalian Phenotype annotations of single-gene genotypes

an anomaly in the expected color gradient of hair covering the metatarsals and phalanges often differentially expressed in females and males

Identifier: MP:0009934
Parent terms: is a abnormal coat/hair pigmentation

Genes whose perturbation gives this phenotype (5):
- Kitl (kit ligand): Kitl<Sl-29H>/Kitl<+>
- Mut1048: Mut1048/Mut1048<+>
- Mut549: Mut549/Mut549<+>
- Pax3 (paired box 3): Pax3<Rwa>/Pax3<+> PMID:28043919
- Rps21 (ribosomal protein S21): Rps21<em1Utr>/Rps21<+> PMID:33949947
